GO term: iodide peroxidase activity
Species: Homo sapiens
Database: Gene Ontology annotations
Description: Catalysis of the reactions: (1) 2 iodide + H2O2 + 2 H+ = diiodine + 2 H2O; (2) [thyroglobulin]-L-tyrosine + iodide + H2O2 + H+ = [thyroglobulin]-3-iodo-L-tyrosine + 2 H2O; (3) [thyroglobulin]-3-iodo-L-tyrosine + iodide + H2O2 + H+ = [thyroglobulin]-3,5-diiodo-L-tyrosine + 2 H2O; (4) 2 [thyroglobulin]-3,5-diiodo-L-tyrosine + H2O2 = [thyroglobulin]-L-thyroxine + [thyroglobulin]-dehydroalanine + 2 H2O; (5) [thyroglobulin]-3-iodo-L-tyrosine + [thyroglobulin]-3,5-diiodo-L-tyrosine + H2O2 = [thyroglobulin]-3,3',5-triiodo-L-thyronine + [thyroglobulin]-dehydroalanine + 2 H2O.
Identifier: GO:0004447
Parent terms: is a haloperoxidase activity
Aspect: molecular function
Evidence codes: IBA biological aspect of ancestor; IDA direct assay; IEA electronic annotation

Genes annotated directly (1):
- TPO (thyroid peroxidase): enables, IDA PMID:31629072; IEA; IBA
